# Human Inh L3-5 VIP IGDCC3

Organism: Homo sapiens
Source: Enrichr library Allen Brain Atlas 10x scRNA 2021
Set type: marker genes of a cell type
Resource: https://portal.brain-map.org/

Up-regulated or higher (10):
- ANKFN1 (ankyrin repeat and fibronectin type III domain containing 1)
- BTG1 (BTG anti-proliferation factor 1)
- CNTN1 (contactin 1)
- DSEL (dermatan sulfate epimerase like)
- LINC01619 (long independently transcribed non-coding RNA 1619)
- LOC286189
- NOX4 (NADPH oxidase 4)
- RGS8 (regulator of G protein signaling 8)
- SLITRK4 (SLIT and NTRK like family member 4)
- SMAD9 (SMAD family member 9)

Down-regulated or lower (51):
ABR, AGTPBP1, AMPH, ARAP2, ARL6IP4, ARPP21, ASAP1, B3GALT1, CACNA2D1, CACNG3, CBFA2T2, CHL1, CSMD2, DPP6, DSCAML1, EFNA5, ENOX1, FHIT, FMN1, GAD2, GNAO1, ICA1, KCNJ6, KCNQ3, KCTD16,
LHFPL6, LOC728730, MAF, MEMO1, MIR124-2HG, NFASC, NRSN1, NTM, NXPH1, PACRG, PKNOX2, PRICKLE2, RNF24, SCAI, SESTD1, SLC35A1, SLC8A1, SPOCK1, SRRM3, STK39, SYBU, TLN2, TMEM178A, TNR, TNRC6C,
WNK2
